Gene set: trrap
Organism: Homo sapiens
Source: Harmonizome dataset GeneRIF Biological Term Annotations
Set type: biological term
Association: gene-biological term associations from literature-supported statements describing functions of genes
Measurement: association by literature curation
transformation/transcription domain-associated protein. This gene encodes a large multidomain protein of the phosphoinositide 3-kinase-related kinases (PIKK) family. The encoded protein is a common component of many histone acetyltransferase (HAT) complexes and plays a role in transcription and DNA repair by recruiting HAT complexes to chromatin. Deregulation of this gene may play a role in several types of cancer including glioblastoma multiforme. Alternatively spliced transcript variants encoding multiple isoforms have been observed for this gene. [provided by RefSeq, Sep 2011] (NCBI Entrez Gene Database, 8295)

Genes (13):
- PLA2G4D (phospholipase A2 group IVD)
- CREBBP (CREB binding lysine acetyltransferase)
- FBXO11 (F-box protein 11)
- CBFA2T3 (CBFA2/RUNX1 partner transcriptional co-repressor 3)
- KAT2A (lysine acetyltransferase 2A)
- MYC (MYC proto-oncogene, bHLH transcription factor)
- AMOTL1 (angiomotin like 1)
- FAT4 (FAT atypical cadherin 4)
- TRRAP (transformation/transcription domain associated protein)
- USH2A (usherin)
- PCSK9 (proprotein convertase subtilisin/kexin type 9)
- TERT (telomerase reverse transcriptase)
- KAT5 (lysine acetyltransferase 5)
